# gga-miR-1554

Organism: Gallus gallus
Source: miRDB v6.0
Method: targets predicted by MirTarget, scored from 50 to 100; a score above 80 is most likely real

Predicted targets, score 80 to 90 (35):
- ACSBG1 (acyl-CoA synthetase bubblegum family member 1)
- ACSS1A (acyl-CoA synthetase short chain family member 1A)
- BNC2 (basonuclin 2)
- C5orf22 (C5orf22)
- C6orf89 (C6orf89 homolog)
- CECR1 (cat eye syndrome chromosome region, candidate 1)
- CNOT4 (CCR4-NOT transcription complex subunit 4)
- CREB3L2 (cAMP responsive element binding protein 3 like 2)
- DCBLD1 (discoidin, CUB and LCCL domain containing 1)
- DDX60 (DExD/H-box helicase 60)
- DEXI (Dexi homolog)
- E2F5 (E2F transcription factor 5)
- EGR1 (early growth response 1)
- FAM184A (family with sequence similarity 184 member A)
- FXR1 (FMR1 autosomal homolog 1)
- GTF3C6 (general transcription factor IIIC subunit 6)
- LGI1 (leucine rich glioma inactivated 1)
- MRPS16 (mitochondrial ribosomal protein S16)
- PAPSS2 (3'-phosphoadenosine 5'-phosphosulfate synthase 2)
- PDAP1 (PDGFA associated protein 1)
- PLAU (plasminogen activator, urokinase)
- PRDM5 (PR/SET domain 5)
- PRPF4B (pre-mRNA processing factor 4B)
- PRR16 (proline rich 16)
- ROR1 (receptor tyrosine kinase like orphan receptor 1)
- SCYL2 (SCY1 like pseudokinase 2)
- SHISA1 (shisa like 1)
- SLC25A20 (solute carrier family 25 member 20)
- ST3GAL1 (ST3 beta-galactoside alpha-2,3-sialyltransferase 1)
- SYNPO2 (synaptopodin 2)
- TBX22 (T-box 22)
- TVP23B (trans-golgi network vesicle protein 23 homolog B)
- USP24 (ubiquitin specific peptidase 24)
- YPEL5 (yippee like 5)
- ZNF750 (zinc finger protein 750)

Predicted targets, score 90 to 100 (12):
ACYP2, CACNB4, CIMIP1, GPR141, HVCN1, KCNA5, PPP1R36, SGCD, TBPL1, TRIP12, TTPAL, ZNF469

Transcript models since retired from RefSeq, score 80 or more (38):
- XM_004936123
- XM_004936975
- XM_004941992
- XM_004944286
- XM_004945080
- XM_015276382
- XM_015276384
- XM_015276966
- XM_015276967
- XM_015276970
- XM_015278703
- XM_015281665
- XM_015283081
- XM_015284475
- XM_015284477
- XM_015284478
- XM_015284479
- XM_015284480
- XM_015284481
- XM_015284482
- XM_015284488
- XM_015284510
- XM_015284511
- XM_015284758
- XM_015285423
- XM_015285687
- XM_015287772
- XM_015287932
- XM_015288602
- XM_015288603
- XM_015290941
- XM_015290942
- XM_015291252
- XM_015293903
- XM_015293904
- XM_015293906
- XM_015295865
- XM_422589
